CTD Gene-Chemical Interactions
Organism: Homo sapiens
Source: Harmonizome
Chemical-gene interactions curated from literature

## remifentanil
A piperidinecarboxylate ester that is methyl piperidine-4-carboxylate in which the hydrogen attached to the nitrogen is substituted by a 3-methoxy-3-oxopropyl group and the hydrogen at position 4 is substituted the nitrogen of N-propanoylaniline. (Chemical Entities of Biological Interest Ontology, CHEBI_8802)
Genes: GRIN2B, HTR3A, PRKCG

## parthenocissin A
Genes: ESR1, ESR2

## acemetacin
Genes: GLO1

## Asbestos, Amosite
Genes: BAX, CASP9, G6PD, MAPK1, MAPK3, TP53

## 2-nitrofluorene
A nitroarene that is fluorene substituted by a nitro group at position 2. (Chemical Entities of Biological Interest Ontology, CHEBI_1224)
Genes: XDH

## Secobarbital
Genes: CYP3A4, KRAS, MAPK1, MAPK3, NR1I2, RAC1

## isomalathion
Genes: ACHE, BCHE, CASP3

## Nalorphine
A morphinane alkaloid that has formula C19H21NO3. (Chemical Entities of Biological Interest Ontology, CHEBI_7458)
Genes: PRL

## physostigmine salicylate
An azaheterocycle salicylate salt that has formula C22H27N3O5. (Chemical Entities of Biological Interest Ontology, CHEBI_48883)
Genes: ACHE

## pramanicin
Genes: BAX, BCL2, BCL2L11, BID, CASP3, CASP9

## erigeroflavanone
Genes: CASP3, MAPK1, MAPK3, PARP1

## 4-nitrotoluene
A mononitrotoluene that consists of toluene bearing a nitro substituent at the 4-position. (Chemical Entities of Biological Interest Ontology, CHEBI_35227)
Genes: EGFR, ESR2, NFKB1

## methylethylnitrosamine
Genes: CYP2E1

## isomenthol
Genes: UGT2B15

## naphtholphthalein
Genes: NR1I2, NR1I3

## mesulergine
A member of the class of ergot alkaloids that is known to act on serotonin and dopamine receptors. (Chemical Entities of Biological Interest Ontology, CHEBI_73378)
Genes: HTR2B, HTR2C, HTR7, PRL

## IMMU-110
Genes: CD74

## Androstanols
Genes: CCNA2, CCND1, CCNE1, NR1I2, NR1I3, UGT2B15

## thiocyanate
A pseudohalide anion obtained by deprotonation of the thiol group of thiocyanic acid. (Chemical Entities of Biological Interest Ontology, CHEBI_18022)
Genes: CFTR, SLC5A5, TSHB

## Zoxazolamine
A benzoxazole that has formula C7H5ClN2O. (Chemical Entities of Biological Interest Ontology, CHEBI_35053)
Genes: AHR, GHRHR, KCNN4, MED1, NR1I3

## 4-nitro-3-phenylphenol
Genes: CYP17A1

## Phenylenediamines
Genes: HEPHL1

## 3-pentadecylphenol
Genes: NR1I3

## lewisite
Genes: TNF

## kutkin
Genes: GGT1, GPT

## Toximul MP8
Genes: ACOX1, PPARA

## PD 161570
Genes: FGFR1

## 1'-hydroxysafrole
Genes: CYP2D6

## 2-hydroxyquinoline
Genes: PON1

## benzylideneacetone
An enone in which a phenyl ring is attached to the beta-carbon atom of but-3-en-2-one. (Chemical Entities of Biological Interest Ontology, CHEBI_217301)
Genes: CYP1A1, CYP1A2, CYP2E1, GSTM2, PTGR1

